Gene list: DG(18:3n6/0:0/22:5n6)
Species: Homo sapiens
Database: Harmonizome dataset HMDB Metabolites of Enzymes
Link: http://www.hmdb.ca/metabolites/HMDB56302
Set type: metabolite
Association: protein-metabolite associations by manual literature curation
Measurement: association by literature curation

Genes (108):
- DGKI (diacylglycerol kinase iota)
- PRKCA (protein kinase C alpha)
- LIPC (lipase C, hepatic type)
- PNPLA2 (patatin like domain 2, triacylglycerol lipase)
- PRKD2 (protein kinase D2)
- PLPP1 (phospholipid phosphatase 1)
- CEL (carboxyl ester lipase)
- KSR1 (kinase suppressor of ras 1)
- AWAT1 (acyl-CoA wax alcohol acyltransferase 1)
- ARHGAP29 (Rho GTPase activating protein 29)
- DAGLA (diacylglycerol lipase alpha)
- ROCK1 (Rho associated coiled-coil containing protein kinase 1)
- LIPG (lipase G, endothelial type)
- DEF8 (differentially expressed in FDCP 8 homolog)
- PRKCG (protein kinase C gamma)
- PNLIP (pancreatic lipase)
- CDIPT (CDP-diacylglycerol--inositol 3-phosphatidyltransferase)
- PLCB1 (phospholipase C beta 1)
- PLCE1 (phospholipase C epsilon 1)
- TRPC3 (transient receptor potential cation channel subfamily C member 3)
- PLCZ1 (phospholipase C zeta 1)
- RASGRP2 (RAS guanyl releasing protein 2)
- ARHGAP45 (Rho GTPase activating protein 45)
- PRKCD (protein kinase C delta)
- GMIP (GEM interacting protein)
- PNPLA4 (patatin like domain 4, phospholipase and triacylglycerol lipase)
- CDC42BPA (CDC42 binding protein kinase alpha)
- SGMS2 (sphingomyelin synthase 2)
- TNS2 (tensin 2)
- PLCD3 (phospholipase C delta 3)
- PLPP3 (phospholipid phosphatase 3)
- PLCH1 (phospholipase C eta 1)
- UNC13C (unc-13 homolog C)
- DGAT1 (diacylglycerol O-acyltransferase 1)
- AGK (acylglycerol kinase)
- DGKK (diacylglycerol kinase kappa)
- CDC42BPG (CDC42 binding protein kinase gamma)
- UNC13A (unc-13 homolog A)
- PITPNM1 (phosphatidylinositol transfer protein membrane associated 1)
- MOGAT3 (monoacylglycerol O-acyltransferase 3)
- AWAT2 (acyl-CoA wax alcohol acyltransferase 2)
- DGAT2 (diacylglycerol O-acyltransferase 2)
- PNLIPRP1 (pancreatic lipase related protein 1)
- DGKH (diacylglycerol kinase eta)
- ARAF (A-Raf proto-oncogene, serine/threonine kinase)
- TRPC6 (transient receptor potential cation channel subfamily C member 6)
- RASGRP4 (RAS guanyl releasing protein 4)
- TRPC7 (transient receptor potential cation channel subfamily C member 7)
- KSR2 (kinase suppressor of ras 2)
- PNLIPRP2 (pancreatic lipase related protein 2 (gene/pseudogene))
- GAL3ST1 (galactose-3-O-sulfotransferase 1)
- RASSF1 (Ras association domain family member 1)
- DAGLB (diacylglycerol lipase beta)
- SGMS1 (sphingomyelin synthase 1)
- RAPGEF2 (Rap guanine nucleotide exchange factor 2)
- ARHGEF2 (Rho/Rac guanine nucleotide exchange factor 2)
- DGAT2L6 (diacylglycerol O-acyltransferase 2 like 6)
- DGKE (diacylglycerol kinase epsilon)
- CDS1 (CDP-diacylglycerol synthase 1)
- PLCB3 (phospholipase C beta 3)
- MYO9B (myosin IXB)
- DGKG (diacylglycerol kinase gamma)
- MOGAT1 (monoacylglycerol O-acyltransferase 1)
- LPL (lipoprotein lipase)
- UNC13B (unc-13 homolog B)
- RASGRP1 (RAS guanyl releasing protein 1)
- ARHGEF28 (Rho guanine nucleotide exchange factor 28)
- PLCD4 (phospholipase C delta 4)
- DGKD (diacylglycerol kinase delta)
- DGKA (diacylglycerol kinase alpha)
- CDS2 (CDP-diacylglycerol synthase 2)
- PLEKHM3 (pleckstrin homology domain containing M3)
- PLCB2 (phospholipase C beta 2)
- PRKD3 (protein kinase D3)
- DGKQ (diacylglycerol kinase theta)
- BRAF (B-Raf proto-oncogene, serine/threonine kinase)
- PLCG2 (phospholipase C gamma 2)
- PRKCB (protein kinase C beta)
- PLEKHM1 (pleckstrin homology and RUN domain containing M1)
- STAC3 (SH3 and cysteine rich domain 3)
- PLCD1 (phospholipase C delta 1)
- CIT (citron rho-interacting serine/threonine kinase)
- LIPE (lipase E, hormone sensitive type)
- PLCB4 (phospholipase C beta 4)
- PLCG1 (phospholipase C gamma 1)
- CDC42BPB (CDC42 binding protein kinase beta)
- CHPT1 (choline phosphotransferase 1)
- RAF1 (Raf-1 proto-oncogene, serine/threonine kinase)
- PNPLA3 (patatin like domain 3, 1-acylglycerol-3-phosphate O-acyltransferase)
- AKAP13 (A-kinase anchoring protein 13)
- PRKCI (protein kinase C iota)
- DGKB (diacylglycerol kinase beta)
- VAV3 (vav guanine nucleotide exchange factor 3)
- PRKCZ (protein kinase C zeta)
- PNLIPRP3 (pancreatic lipase related protein 3)
- PRKCE (protein kinase C epsilon)
- PGS1 (phosphatidylglycerophosphate synthase 1)
- VAV2 (vav guanine nucleotide exchange factor 2)
- PRKD1 (protein kinase D1)
- PRKCQ (protein kinase C theta)
- PLCH2 (phospholipase C eta 2)
- ROCK2 (Rho associated coiled-coil containing protein kinase 2)
- PCYT1A (phosphate cytidylyltransferase 1A, choline)
- PLPP2 (phospholipid phosphatase 2)
- MOGAT2 (monoacylglycerol O-acyltransferase 2)
- PRKCH (protein kinase C eta)
- LIPF (lipase F, gastric type)
- SLC27A1 (solute carrier family 27 member 1)
